# HNF4A 19761587 ChIP-ChIP CACO-2 Human

Organism: Homo sapiens
Source: Enrichr library ChEA 2022
Set type: target genes near binding peaks of a transcription factor in ChIP experiments
Resource: https://maayanlab.cloud/chea3/

Genes (771):
ABAT, ABCA2, ABCC6, ABCG2, ABLIM1, ACAD10, ACADSB, ACHE, ACOX1, ACP2, ACP6, ACY3, ADAM9, ADD3, ADH6, AFF1, AFG2A, AGMAT, AGXT2, AHSG, AIF1, AKAP9, AKT1, ALAS1, ALDH3B1,
ALDH5A1, ALPI, AMACR, AMIGO2, AMOTL1, AMOTL2, AMPD3, ANPEP, ANTXR2, AP1S2, AP2A1, AP2B1, APOA1, APOA2, APOA4, APOB, APOC3, APOL6, APOM, ARF6, ARHGAP1, ARHGAP18, ARHGAP24, ARL1, ARL6IP6,
ARMC1, ARNT, ARPC3, ARPC5, ASB1, ASB9, ASF1B, ASXL1, ATAD2, ATF4, ATF5, ATF6, ATXN1, ATXN2, B3GALNT2, BAG2, BAZ1B, BBC3, BCL9L, BLCAP, BLNK, BLOC1S1, BLOC1S2, BMF, BOLA3,
BRAP, BRD2, BRD4, BRIP1, BTNL8, C1D, C4BPB, CA5A, CACNA1G, CACNG4, CAMLG, CAP1, CAPN13, CBLL1, CCNB1, CCNT2, CD74, CD86, CD99, CDA, CDCA2, CDK5RAP1, CDK5RAP3, CDKN1A, CDKN1B,
CDX2, CFLAR, CGN, CHD1L, CHKA, CHMP5, CHORDC1, CHRAC1, CHST13, CHST3, CHUK, CIDEC, CITED2, CLDN15, CLDN19, CLDN2, CLDN4, CLIC1, CLIC5, CLK1, CLN3, CLN6, CLTC, CNN3, CNOT1,
COG5, COL13A1, COMMD4, COPS4, COQ3, CORO2A, COX7A2L, CPNE8, CPSF2, CPVL, CREB3L3, CRYGC, CSNK1A1, CSNK2B, CSTF1, CTH, CTNS, CXCL2, CYCS, CYP27A1, CYP27B1, CYP2A13, CYP2A6, CYP2S1, CYP8B1,
DAD1, DAPK1, DARS2, DDB2, DDIT3, DDX18, DDX54, DHCR24, DHRS3, DIAPH2, DISP2, DLAT, DLST, DLX2, DLX4, DMXL1, DNAJB5, DNAJC19, DOK4, DPH5, DPP3, DRC8, DUSP1, DUSP3, DUSP6,
ECT2, EDEM1, EDN1, EED, EEF1A1, EEF1B2, EFNA1, EHHADH, EIF2AK3, EIF5A2, EMP1, ENC1, EPHA4, EPHX2, EPS8, EPS8L3, ERBB2, ESCO1, ESRRA, ETFA, ETS1, EWSR1, EXOSC10, F10, F2,
FAHD2A, FAM3A, FBXO17, FCHO2, FGD3, FHIT, FKBP10, FKBP8, FKBPL, FN1, FOXP4, FOXQ1, FUT2, FUT5, FYCO1, FYRD1, FZD5, G0S2, G6PD, GADD45B, GAL3ST1, GALNT10, GALNT4, GALT, GANAB,
GCHFR, GDAP2, GFM1, GFM2, GGCX, GIPC2, GIT1, GLI1, GLUD1, GMDS, GMNN, GMPPA, GMPR2, GNG3, GNG4, GOLGA1, GOLGA3, GOLGA4, GOLPH3, GOLT1A, GOSR2, GPD1, GPR17, GPRC5C, GRB7,
GRHL2, GRK4, GSS, GSTK1, GSTM4, GTF2IRD1, GTF3C2, GUCA2A, GUCA2B, GUCY2D, GULP1, H6PD, HAAO, HADHA, HADHB, HBP1, HERC2, HEXIM2, HIPK1, HM13, HMCN1, HMG20A, HMGCS1, HNMT, HOXA13,
HPD, HPGD, HSPA5, HSPD1, HSPE1, HSPG2, ID1, IER3, IFNGR1, IFT20, IGBP1, IGHMBP2, IL13RA1, IMP4, INHBA, INHBE, INPP4A, INVS, ISOC2, ITGB1BP1, ITGB3BP, ITGB8, ITPA, ITPR3, JPH2,
JRKL, KGD4, KIAA0753, KIF3B, KLF11, KLHL11, KLHL23, KLHL6, KNTC1, KPNA2, KSR2, LAD1, LAMB2, LAMC1, LAMC2, LAMP2, LAPTM4A, LARP4, LATS1, LDHA, LEMD3, LENG9, LETMD1, LGALS2, LGI4,
LGR5, LIF, LIPT1, LMNB1, LMO3, LNX2, LPIN2, LRP1, LRP2, LRP5, LRRC1, LRRC46, LRRC49, LSM1, LSM2, LSM7, LTB4R2, LY86, MANSC1, MAP3K11, MAP3K6, MAP4K3, MAP7, MAPK1, MARK2,
MDH1B, MDH2, ME1, MFAP1, MID1IP1, MLF2, MLH1, MLN, MLYCD, MMP20, MMP3, MOGAT3, MPI, MPP1, MRPL1, MRPL10, MRPL11, MRPL15, MRPL16, MRPL19, MRPL2, MRPL21, MRPL30, MRPL33, MRPS10,
MRPS16, MRPS30, MRPS31, MRPS33, MSH5, MSRA, MTF2, MTIF2, MTMR4, MTMR8, MTO1, MTRF1, MUC1, MUC13, MX2, MYO1A, MYO1E, MYO7A, N4BP1, NAP1L2, NAT8, NBR1, NCLN, NCOA2, NDOR1,
NDRG1, NDUFA6, NDUFB3, NDUFC2, NDUFS1, NDUFS5, NDUFS6, NEDD8, NEDD9, NEK2, NES, NFATC2IP, NFATC3, NFKBIA, NGEF, NGRN, NIT2, NKPD1, NME1, NONO, NOSTRIN, NOTCH2, NOX1, NPTXR, NQO2,
NR0B2, NR1H3, NR2C1, NR2F1, NTN4, NUCKS1, NUDCD1, NUDT6, NUFIP1, NUP107, OGT, OR7D2, OSBPL11, OSGEP, PAK1, PANK1, PAQR4, PCBP2, PCCA, PCDH1, PCDH7, PCF11, PCK1, PCYT1B, PDE11A,
PDE6D, PDK1, PDK3, PDLIM5, PDZK1, PERP, PEX3, PEX5, PEX5L, PFAS, PFDN2, PFKFB1, PGAP1, PHACTR4, PHF8, PHKA2, PHLDA2, PHLDB1, PIK3R3, PIM1, PIM3, PINK1, PITPNB, PITX1, PKIG,
PLA2G12B, PLCXD2, PLEKHG2, PLSCR1, PMPCB, PNCK, PNLIPRP1, PNLIPRP2, PNPLA4, PNPO, PNRC2, POLG, POLR2B, POLR2H, PON2, POP5, PPFIA3, PPIC, PPIG, PPIL2, PPOX, PPP1R11, PPP1R15B, PPP1R3D, PPP2R1B,
PPP5C, PQBP1, PRDM10, PRF1, PRKAR1A, PRPF38B, PRR3, PRRG2, PRSS36, PSEN1, PSG1, PSG2, PSMB1, PSMB3, PSMB7, PSMC4, PSMD10, PSMD9, PTCD2, PTEN, PTPRG, PTPRM, PWP1, RAB11FIP1, RAB2B,
RAB33B, RAB5B, RABGGTB, RABL3, RAD51AP1, RAD54L, RAP2B, RBBP5, RBBP7, RBM12, RBM18, RBM4, RBX1, RDH13, RDH5, RGL1, RIPK4, RNF11, RNF121, RNF149, RNF152, RNF34, RNF5, RNF6, ROCK2,
RP1L1, RPL18, RPL27, RPL31, RPL34, RPS26, RPS3A, RPS7, RPS9, RREB1, SARDH, SAT2, SATL1, SCARB2, SCD, SCGN, SCML2, SCNN1A, SDC1, SDC4, SDF2, SEH1L, SEMA3C, SENP2, SENP3,
SERP1, SERPINA10, SERPINB1, SERPINC1, SERPINF2, SERPINH1, SETDB1, SETMAR, SF3A2, SFTPD, SFXN2, SGTB, SH3BGRL2, SH3RF2, SHBG, SIAH2, SLC16A1, SLC16A4, SLC17A5, SLC17A7, SLC20A2, SLC22A4, SLC23A1, SLC25A20, SLC25A28,
SLC26A1, SLC26A3, SLC28A1, SLC31A1, SLC36A1, SLC38A1, SLC38A5, SLC39A5, SLC41A1, SLC4A1AP, SLC7A5, SLC7A9, SLC9A6, SLC9A8, SMAD6, SMARCAD1, SMARCC2, SMARCD2, SMYD2, SMYD5, SNRPA1, SNRPB, SNRPB2, SNRPD3, SNRPE,
SNRPF, SNX25, SOAT1, SOAT2, SOCS5, SOX5, SP8, SPATA2, SPINK1, SPRED1, SPRY2, SPRY4, SRF, SSBP1, SSTR1, ST3GAL6, STARD7, STAT6, STEAP2, STK24, STK31, STX16, STX18, STX6, SUCLA2,
SUGT1, SULT1B1, SUPT7L, SUSD4, SUV39H1, SYT7, TBC1D16, TBC1D19, TBL1X, TBP, TBX4, TCEAL1, TCERG1, TCF7L2, TCIRG1, TEAD4, TECTA, TEF, THAP5, THAP7, THNSL1, THRA, TIA1, TIGD4, TIMM17A,
TIMM22, TIMM44, TIMM9, TK2, TLR2, TMEM38B, TMEM53, TMPRSS4, TNFRSF11B, TNFRSF1A, TOMM7, TOP1MT, TOP3A, TP53INP2, TPT1, TRAPPC1, TRAPPC4, TREH, TRIM2, TRIM23, TRIM40, TSG101, TSPAN1, TTF2, TYSND1,
UACA, UBC, UBE2D3, UBE2R2, UBE2V2, UBE3B, UBE4A, UCHL3, UMPS, UNC5B, UNC5CL, UPB1, UPF3B, USP3, USP36, USP37, USP46, UVRAG, VAMP8, VANGL1, VPS11, VPS28, VPS33A, VPS41, VPS54,
VTI1A, VTN, WASF2, WBP4, WDFY3, WDR12, WDR26, WDR44, WDR53, WHR1, XBP1, XKRX, XYLT2, ZBTB2, ZBTB40, ZCWPW1, ZDHHC5, ZDHHC6, ZFP36L2, ZMYM1, ZNF143, ZNF148, ZNF184, ZNF223, ZNF224,
ZNF225, ZNF230, ZNF3, ZNF343, ZNF408, ZNF418, ZNF431, ZNF443, ZNF480, ZNF529, ZNF561, ZNF562, ZNF587, ZNF592, ZNF600, ZNF607, ZNF615, ZNF689, ZNF696, ZNF79, ZSWIM3

Study: PMID:19761587
